# mitochondrial chromosome packaging

Organism: Saccharomyces cerevisiae S288C
Source: Gene Ontology annotations
Aspect: biological process
Evidence codes: IMP mutant phenotype

A process in which mitochondrial chromosomal DNA and associated proteins organize into a compact, orderly structure.

Genes annotated directly (1):
- ABF2 (DNA-binding protein ABF2): involved in, IMP PMID:21282901

Identifier: GO:0090139
Synonyms: mitochondrial DNA packaging
Parent terms: is a chromosome organization
